GO term: phagophore
Species: Candida albicans SC5314
Database: Gene Ontology annotations
Description: A disk-like structure that expands, rounds up into a cup-shaped structure, and eventually closes around its cargo (for example cytoplasmic components) to become an autophagosome or Cvt vesicle.
Identifier: GO:0061908
Parent terms: is a cellular anatomical structure; part of cytoplasm
Aspect: cellular component
Evidence codes: IBA biological aspect of ancestor

Genes annotated directly (2):
- ATG5: is active in, IBA
- SPO72 (Spo72p): is active in, IBA
